Organism: Rattus norvegicus
Source: Alliance of Genome Resources disease annotations
Evidence codes: IEA electronic annotation

Associated genes (1):
- Sall1 (spalt-like transcription factor 1): implicated via orthology, IEA based on SALL1 (Hsa)

Disease: middle lobe syndrome
A lung disease that is defined as a recurrent or chronic collapse of the right middle lobe, right upper lobe or lingula of the lung. It is caused by endobronchial tumour, granulomatous infections, lymphadenopathy, foreign bodies, endobronchial silicotic nodules, inspissated mucus associated with cystic fibrosis or inflammation as a result of an infection.
Identifier: DOID:2810
Synonyms: Brock's syndrome; Brocks Syndrome; Brock Syndrome; middle lobe syndromes
Parent terms: is a syndrome; is a lung disease; is a Pulmonary Atelectasis
